GO term: P-type sodium transporter activity
Species: Schizosaccharomyces pombe
Database: Gene Ontology annotations
Description: Enables the transfer of a solute or solutes from one side of a membrane to the other according to the reaction: ATP + H2O + Na+(in) = ADP + phosphate + Na+(out); by a phosphorylative mechanism.
Identifier: GO:0008554
Synonyms: sodium exporting ATPase activity, phosphorylative mechanism; sodium transmembrane transporter activity, phosphorylative mechanism; sodium-exporting ATPase activity, phosphorylative mechanism; sodium-translocating P-type ATPase activity
Parent terms: is a sodium ion transmembrane transporter activity; is a P-type ion transporter activity; is a ATPase-coupled monoatomic cation transmembrane transporter activity
Aspect: molecular function
Evidence codes: IBA biological aspect of ancestor; IEA electronic annotation

Genes annotated directly (1):
- cta3 (P-type calcium transport ATPase Cta3): enables, IEA; IBA
